Organism: Homo sapiens
Source: Enrichr library PFOCR Pathways 2023
Set type: genes read from a pathway figure of a published paper
Resource: https://pfocr.wikipathways.org/

Genes (11):
KRAS, HMOX1, FTL, VCP, SOD2, DNAJC11, FTL1-PS2, GCLC, DNAJC19, PRKCI, DNAJC19-PS

Gene set: PMC3774122 F2
Study: PMC3774122
